X5C3Z9 (part 2 of 4)
Homo sapiens, GTRD 20.06

Method: at least one ChIP-seq meta-cluster of the factor in the promoter, -1000 to +100 bp from the transcription start site

Bound genes, continued:
ENSG00000164053, ENSG00000165121, ENSG00000166272, ENSG00000166848, ENSG00000167459, ENSG00000167774, ENSG00000169084, ENSG00000169093, ENSG00000170919, ENSG00000171483, ENSG00000171570, ENSG00000174840, ENSG00000175170, ENSG00000176124, ENSG00000176912, ENSG00000176933, ENSG00000177261, ENSG00000177337, ENSG00000177738, ENSG00000178636, ENSG00000178882, ENSG00000180385, ENSG00000181222, ENSG00000182057, ENSG00000182621,
ENSG00000182912, ENSG00000183688, ENSG00000184220, ENSG00000185168, ENSG00000186184, ENSG00000186301, ENSG00000186448, ENSG00000186854, ENSG00000187762, ENSG00000188002, ENSG00000188086, ENSG00000188185, ENSG00000188223, ENSG00000189002, ENSG00000196295, ENSG00000196605, ENSG00000196741, ENSG00000196826, ENSG00000196951, ENSG00000197099, ENSG00000197182, ENSG00000197536, ENSG00000197912, ENSG00000198106, ENSG00000198454,
ENSG00000198948, ENSG00000200084, ENSG00000201533, ENSG00000202360, ENSG00000203321, ENSG00000203761, ENSG00000204003, ENSG00000204053, ENSG00000204060, ENSG00000204584, ENSG00000205534, ENSG00000205622, ENSG00000205794, ENSG00000206144, ENSG00000206417, ENSG00000206549, ENSG00000206828, ENSG00000213212, ENSG00000213277, ENSG00000213386, ENSG00000213409, ENSG00000213513, ENSG00000213763, ENSG00000213888, ENSG00000213904,
ENSG00000214145, ENSG00000214264, ENSG00000214646, ENSG00000214796, ENSG00000215440, ENSG00000215464, ENSG00000215483, ENSG00000215790, ENSG00000216523, ENSG00000216621, ENSG00000217089, ENSG00000217783, ENSG00000217801, ENSG00000218793, ENSG00000219163, ENSG00000219507, ENSG00000219928, ENSG00000220505, ENSG00000221031, ENSG00000223401, ENSG00000223402, ENSG00000223403, ENSG00000223419, ENSG00000223421, ENSG00000223473,
ENSG00000223478, ENSG00000223485, ENSG00000223508, ENSG00000223509, ENSG00000223653, ENSG00000223715, ENSG00000223725, ENSG00000223734, ENSG00000223768, ENSG00000223799, ENSG00000223973, ENSG00000224032, ENSG00000224043, ENSG00000224063, ENSG00000224086, ENSG00000224093, ENSG00000224136, ENSG00000224162, ENSG00000224167, ENSG00000224232, ENSG00000224311, ENSG00000224321, ENSG00000224400, ENSG00000224418, ENSG00000224436,
ENSG00000224479, ENSG00000224505, ENSG00000224616, ENSG00000224632, ENSG00000224647, ENSG00000224829, ENSG00000224897, ENSG00000225098, ENSG00000225099, ENSG00000225138, ENSG00000225205, ENSG00000225216, ENSG00000225402, ENSG00000225407, ENSG00000225511, ENSG00000225513, ENSG00000225579, ENSG00000225727, ENSG00000225806, ENSG00000225808, ENSG00000225880, ENSG00000225905, ENSG00000225920, ENSG00000225938, ENSG00000225975,
ENSG00000225978, ENSG00000225979, ENSG00000225981, ENSG00000226074, ENSG00000226200, ENSG00000226314, ENSG00000226355, ENSG00000226390, ENSG00000226419, ENSG00000226420, ENSG00000226435, ENSG00000226510, ENSG00000226756, ENSG00000226853, ENSG00000226856, ENSG00000226864, ENSG00000226942, ENSG00000226954, ENSG00000227028, ENSG00000227036, ENSG00000227038, ENSG00000227097, ENSG00000227110, ENSG00000227121, ENSG00000227262,
ENSG00000227413, ENSG00000227508, ENSG00000227509, ENSG00000227540, ENSG00000227543, ENSG00000227589, ENSG00000227671, ENSG00000227706, ENSG00000227709, ENSG00000227722, ENSG00000227775, ENSG00000228007, ENSG00000228015, ENSG00000228043, ENSG00000228054, ENSG00000228121, ENSG00000228144, ENSG00000228146, ENSG00000228174, ENSG00000228175, ENSG00000228196, ENSG00000228238, ENSG00000228242, ENSG00000228265, ENSG00000228274,
ENSG00000228288, ENSG00000228293, ENSG00000228323, ENSG00000228327, ENSG00000228350, ENSG00000228415, ENSG00000228624, ENSG00000228667, ENSG00000228683, ENSG00000228703, ENSG00000228782, ENSG00000228791, ENSG00000228848, ENSG00000228917, ENSG00000228956, ENSG00000228979, ENSG00000229036, ENSG00000229048, ENSG00000229107, ENSG00000229388, ENSG00000229539, ENSG00000229567, ENSG00000229582, ENSG00000229647, ENSG00000229666,
ENSG00000229766, ENSG00000229814, ENSG00000229961, ENSG00000229979, ENSG00000229989, ENSG00000230021, ENSG00000230084, ENSG00000230091, ENSG00000230138, ENSG00000230155, ENSG00000230185, ENSG00000230201, ENSG00000230290, ENSG00000230310, ENSG00000230337, ENSG00000230415, ENSG00000230526, ENSG00000230555, ENSG00000230570, ENSG00000230641, ENSG00000230671, ENSG00000230690, ENSG00000230731, ENSG00000230886, ENSG00000230914,
ENSG00000230955, ENSG00000230982, ENSG00000231027, ENSG00000231113, ENSG00000231154, ENSG00000231170, ENSG00000231188, ENSG00000231210, ENSG00000231265, ENSG00000231441, ENSG00000231467, ENSG00000231471, ENSG00000231547, ENSG00000231584, ENSG00000231711, ENSG00000231728, ENSG00000231744, ENSG00000231770, ENSG00000231793, ENSG00000231840, ENSG00000231856, ENSG00000231907, ENSG00000231909, ENSG00000231923, ENSG00000231933,
ENSG00000232022, ENSG00000232104, ENSG00000232298, ENSG00000232342, ENSG00000232352, ENSG00000232504, ENSG00000232627, ENSG00000232675, ENSG00000232783, ENSG00000232909, ENSG00000232912, ENSG00000232963, ENSG00000233058, ENSG00000233170, ENSG00000233183, ENSG00000233190, ENSG00000233225, ENSG00000233255, ENSG00000233304, ENSG00000233359, ENSG00000233396, ENSG00000233403, ENSG00000233410, ENSG00000233483, ENSG00000233509,
ENSG00000233547, ENSG00000233659, ENSG00000233664, ENSG00000233672, ENSG00000233711, ENSG00000233723, ENSG00000233766, ENSG00000233797, ENSG00000233806, ENSG00000233871, ENSG00000233885, ENSG00000233975, ENSG00000234020, ENSG00000234062, ENSG00000234102, ENSG00000234233, ENSG00000234279, ENSG00000234282, ENSG00000234336, ENSG00000234350, ENSG00000234354, ENSG00000234445, ENSG00000234494, ENSG00000234509, ENSG00000234521,
ENSG00000234629, ENSG00000234663, ENSG00000234784, ENSG00000234816, ENSG00000234821, ENSG00000234928, ENSG00000235020, ENSG00000235042, ENSG00000235045, ENSG00000235115, ENSG00000235151, ENSG00000235189, ENSG00000235214, ENSG00000235237, ENSG00000235262, ENSG00000235371, ENSG00000235386, ENSG00000235454, ENSG00000235647, ENSG00000235701, ENSG00000235790, ENSG00000235848, ENSG00000235910, ENSG00000235944, ENSG00000235988,
ENSG00000236008, ENSG00000236021, ENSG00000236073, ENSG00000236199, ENSG00000236200, ENSG00000236216, ENSG00000236355, ENSG00000236542, ENSG00000236677, ENSG00000236763, ENSG00000236790, ENSG00000236814, ENSG00000236894, ENSG00000236939, ENSG00000236953, ENSG00000237004, ENSG00000237021, ENSG00000237054, ENSG00000237118, ENSG00000237298, ENSG00000237436, ENSG00000237478, ENSG00000237522, ENSG00000237552, ENSG00000237567,
ENSG00000237661, ENSG00000237662, ENSG00000237728, ENSG00000237753, ENSG00000237786, ENSG00000237801, ENSG00000237821, ENSG00000237854, ENSG00000237945, ENSG00000237955, ENSG00000238018, ENSG00000238021, ENSG00000238048, ENSG00000238058, ENSG00000238132, ENSG00000238150, ENSG00000238164, ENSG00000238166, ENSG00000238287, ENSG00000238290, ENSG00000239445, ENSG00000239969, ENSG00000240040, ENSG00000240050, ENSG00000240063,
ENSG00000240244, ENSG00000240338, ENSG00000240375, ENSG00000240435, ENSG00000240489, ENSG00000241067, ENSG00000241146, ENSG00000241950, ENSG00000242073, ENSG00000242337, ENSG00000242444, ENSG00000243024, ENSG00000243167, ENSG00000243193, ENSG00000243251, ENSG00000243404, ENSG00000243766, ENSG00000244036, ENSG00000244265, ENSG00000244358, ENSG00000244560, ENSG00000244573, ENSG00000244627, ENSG00000244668, ENSG00000244879,
ENSG00000245059, ENSG00000245281, ENSG00000245322, ENSG00000245552, ENSG00000245904, ENSG00000245910, ENSG00000245958, ENSG00000246250, ENSG00000246263, ENSG00000246596, ENSG00000246889, ENSG00000246982, ENSG00000247199, ENSG00000247324, ENSG00000247570, ENSG00000247735, ENSG00000248101, ENSG00000248121, ENSG00000248192, ENSG00000248209, ENSG00000248394, ENSG00000248491, ENSG00000248503, ENSG00000248521, ENSG00000248539,
ENSG00000248564, ENSG00000248645, ENSG00000248682, ENSG00000248751, ENSG00000248821, ENSG00000248846, ENSG00000248925, ENSG00000249141, ENSG00000249212, ENSG00000249240, ENSG00000249249, ENSG00000249270, ENSG00000249271, ENSG00000249319, ENSG00000249334, ENSG00000249494, ENSG00000249516, ENSG00000249572, ENSG00000249590, ENSG00000249650, ENSG00000249669, ENSG00000249673, ENSG00000249738, ENSG00000249740, ENSG00000249786,
ENSG00000249846, ENSG00000249881, ENSG00000250103, ENSG00000250129, ENSG00000250222, ENSG00000250299, ENSG00000250330, ENSG00000250362, ENSG00000250629, ENSG00000250644, ENSG00000250651, ENSG00000250762, ENSG00000250900, ENSG00000250921, ENSG00000250938, ENSG00000251118, ENSG00000251131, ENSG00000251271, ENSG00000251301, ENSG00000251396, ENSG00000251435, ENSG00000251445, ENSG00000251535, ENSG00000251569, ENSG00000251838,
ENSG00000252139, ENSG00000252200, ENSG00000252211, ENSG00000252410, ENSG00000253086, ENSG00000253269, ENSG00000253320, ENSG00000253395, ENSG00000253477, ENSG00000253520, ENSG00000253549, ENSG00000253582, ENSG00000253618, ENSG00000253669, ENSG00000253695, ENSG00000253720, ENSG00000253865, ENSG00000253917, ENSG00000253981, ENSG00000254091, ENSG00000254247, ENSG00000254265, ENSG00000254286, ENSG00000254388, ENSG00000254427,
ENSG00000254483, ENSG00000254635, ENSG00000254692, ENSG00000254706, ENSG00000254732, ENSG00000254762, ENSG00000254780, ENSG00000254854, ENSG00000254860, ENSG00000254884, ENSG00000254887, ENSG00000254893, ENSG00000254973, ENSG00000254979, ENSG00000255073, ENSG00000255093, ENSG00000255104, ENSG00000255145, ENSG00000255147, ENSG00000255198, ENSG00000255234, ENSG00000255236, ENSG00000255254, ENSG00000255292, ENSG00000255326,
ENSG00000255339, ENSG00000255361, ENSG00000255427, ENSG00000255465, ENSG00000255507, ENSG00000255508, ENSG00000255513, ENSG00000255515, ENSG00000255517, ENSG00000255518, ENSG00000255568, ENSG00000255663, ENSG00000255872, ENSG00000255916, ENSG00000255921, ENSG00000255958, ENSG00000255992, ENSG00000256030, ENSG00000256073, ENSG00000256077, ENSG00000256100, ENSG00000256271, ENSG00000256377, ENSG00000256407, ENSG00000256566,
ENSG00000256594, ENSG00000256632, ENSG00000256681, ENSG00000256742, ENSG00000256825, ENSG00000256950, ENSG00000257052, ENSG00000257065, ENSG00000257119, ENSG00000257135, ENSG00000257155, ENSG00000257221, ENSG00000257252, ENSG00000257327, ENSG00000257402, ENSG00000257433, ENSG00000257489, ENSG00000257497, ENSG00000257570, ENSG00000257622, ENSG00000257683, ENSG00000257800, ENSG00000257844, ENSG00000257921, ENSG00000257951,
ENSG00000258011, ENSG00000258012, ENSG00000258017, ENSG00000258072, ENSG00000258082, ENSG00000258101, ENSG00000258186, ENSG00000258271, ENSG00000258285, ENSG00000258311, ENSG00000258325, ENSG00000258465, ENSG00000258527, ENSG00000258529, ENSG00000258539, ENSG00000258633, ENSG00000258653, ENSG00000258665, ENSG00000258689, ENSG00000258704, ENSG00000258728, ENSG00000258790, ENSG00000258881, ENSG00000258900, ENSG00000258957,
ENSG00000258982, ENSG00000258989, ENSG00000258999, ENSG00000259003, ENSG00000259066, ENSG00000259130, ENSG00000259164, ENSG00000259171, ENSG00000259251, ENSG00000259259, ENSG00000259316, ENSG00000259341, ENSG00000259349, ENSG00000259375, ENSG00000259421, ENSG00000259424, ENSG00000259459, ENSG00000259467, ENSG00000259515, ENSG00000259522, ENSG00000259555, ENSG00000259581, ENSG00000259632, ENSG00000259685, ENSG00000259687,
ENSG00000259700, ENSG00000259717, ENSG00000259784, ENSG00000259788, ENSG00000259826, ENSG00000259843, ENSG00000259854, ENSG00000259867, ENSG00000259943, ENSG00000259953, ENSG00000259984, ENSG00000260005, ENSG00000260007, ENSG00000260093, ENSG00000260103, ENSG00000260148, ENSG00000260156, ENSG00000260173, ENSG00000260239, ENSG00000260282, ENSG00000260285, ENSG00000260352, ENSG00000260404, ENSG00000260441, ENSG00000260475,
ENSG00000260479, ENSG00000260493, ENSG00000260498, ENSG00000260519, ENSG00000260526, ENSG00000260537, ENSG00000260549, ENSG00000260565, ENSG00000260572, ENSG00000260608, ENSG00000260714, ENSG00000260735, ENSG00000260742, ENSG00000260774, ENSG00000260778, ENSG00000260782, ENSG00000260828, ENSG00000260861, ENSG00000260874, ENSG00000260927, ENSG00000261067, ENSG00000261071, ENSG00000261220, ENSG00000261226, ENSG00000261265,
ENSG00000261304, ENSG00000261348, ENSG00000261349, ENSG00000261410, ENSG00000261431, ENSG00000261439, ENSG00000261485, ENSG00000261514, ENSG00000261553, ENSG00000261595, ENSG00000261606, ENSG00000261793, ENSG00000261832, ENSG00000261884, ENSG00000261886, ENSG00000262099, ENSG00000262106, ENSG00000262304, ENSG00000262481, ENSG00000262526, ENSG00000262633, ENSG00000262660, ENSG00000262691, ENSG00000262728, ENSG00000262879,
ENSG00000262962, ENSG00000263020, ENSG00000263045, ENSG00000263063, ENSG00000263212, ENSG00000263293, ENSG00000263307, ENSG00000263326, ENSG00000263370, ENSG00000263620, ENSG00000263627, ENSG00000263748, ENSG00000263809, ENSG00000263829, ENSG00000263917, ENSG00000263934, ENSG00000263963, ENSG00000264148, ENSG00000264150, ENSG00000264193, ENSG00000264538, ENSG00000264668, ENSG00000264772, ENSG00000264907, ENSG00000264920,
ENSG00000264943, ENSG00000265008, ENSG00000265060, ENSG00000265257, ENSG00000265460, ENSG00000265690, ENSG00000266149, ENSG00000266202, ENSG00000266844, ENSG00000266865, ENSG00000266904, ENSG00000266905, ENSG00000266950, ENSG00000267001, ENSG00000267002, ENSG00000267022, ENSG00000267059, ENSG00000267082, ENSG00000267120, ENSG00000267121, ENSG00000267144, ENSG00000267173, ENSG00000267179, ENSG00000267187, ENSG00000267239,
ENSG00000267265, ENSG00000267268, ENSG00000267278, ENSG00000267282, ENSG00000267299, ENSG00000267312, ENSG00000267322, ENSG00000267334, ENSG00000267340, ENSG00000267375, ENSG00000267395, ENSG00000267409, ENSG00000267416, ENSG00000267422, ENSG00000267432, ENSG00000267475, ENSG00000267477, ENSG00000267487, ENSG00000267512, ENSG00000267519, ENSG00000267552, ENSG00000267581, ENSG00000267590, ENSG00000267676, ENSG00000267699,
ENSG00000267717, ENSG00000267750, ENSG00000267764, ENSG00000267827, ENSG00000267852, ENSG00000268061, ENSG00000268157, ENSG00000268173, ENSG00000268267, ENSG00000268336, ENSG00000268400, ENSG00000268784, ENSG00000268790, ENSG00000268804, ENSG00000268849, ENSG00000268858, ENSG00000268889, ENSG00000269019, ENSG00000269038, ENSG00000269054, ENSG00000269139, ENSG00000269172, ENSG00000269181, ENSG00000269243, ENSG00000269303,
ENSG00000269388, ENSG00000269473, ENSG00000269476, ENSG00000269533, ENSG00000269547, ENSG00000269588, ENSG00000269637, ENSG00000269667, ENSG00000269749, ENSG00000269755, ENSG00000269921, ENSG00000269941, ENSG00000269968, ENSG00000270111, ENSG00000270136, ENSG00000270177, ENSG00000270255, ENSG00000270275, ENSG00000270287, ENSG00000270332, ENSG00000270344, ENSG00000270419, ENSG00000270427, ENSG00000270499, ENSG00000270532,
ENSG00000270562, ENSG00000270604, ENSG00000270607, ENSG00000270673, ENSG00000270690, ENSG00000270775, ENSG00000270889, ENSG00000270919, ENSG00000270982, ENSG00000271002, ENSG00000271027, ENSG00000271040, ENSG00000271086, ENSG00000271105, ENSG00000271215, ENSG00000271333, ENSG00000271335, ENSG00000271361, ENSG00000271378, ENSG00000271414, ENSG00000271482, ENSG00000271495, ENSG00000271538, ENSG00000271576, ENSG00000271652,
ENSG00000271727, ENSG00000271853, ENSG00000271938, ENSG00000272057, ENSG00000272081, ENSG00000272146, ENSG00000272162, ENSG00000272192, ENSG00000272195, ENSG00000272259, ENSG00000272277, ENSG00000272319, ENSG00000272374, ENSG00000272438, ENSG00000272459, ENSG00000272502, ENSG00000272556, ENSG00000272562, ENSG00000272617, ENSG00000272645, ENSG00000272657, ENSG00000272662, ENSG00000272677, ENSG00000272679, ENSG00000272752,
ENSG00000272762, ENSG00000272772, ENSG00000272822, ENSG00000272869, ENSG00000272888, ENSG00000272894, ENSG00000272916, ENSG00000272921, ENSG00000272967, ENSG00000273004, ENSG00000273015, ENSG00000273025, ENSG00000273062, ENSG00000273129, ENSG00000273154, ENSG00000273155, ENSG00000273179, ENSG00000273217, ENSG00000273249, ENSG00000273269, ENSG00000273297, ENSG00000273472, ENSG00000273571, ENSG00000273596, ENSG00000273618,
ENSG00000273623, ENSG00000273654, ENSG00000273712, ENSG00000273724, ENSG00000273734, ENSG00000273784, ENSG00000273908, ENSG00000274086, ENSG00000274154, ENSG00000274259, ENSG00000274269, ENSG00000274430, ENSG00000274721, ENSG00000274740, ENSG00000274760, ENSG00000274798, ENSG00000274874, ENSG00000274915, ENSG00000274922, ENSG00000275106, ENSG00000275198, ENSG00000275294, ENSG00000275386, ENSG00000275515, ENSG00000275559,
ENSG00000275613, ENSG00000275646, ENSG00000275674, ENSG00000275871, ENSG00000275942, ENSG00000276087, ENSG00000276089, ENSG00000276107, ENSG00000276116, ENSG00000276185, ENSG00000276302, ENSG00000276530, ENSG00000276718, ENSG00000276784, ENSG00000276805, ENSG00000277072, ENSG00000277108, ENSG00000277119, ENSG00000277142, ENSG00000277465, ENSG00000277502, ENSG00000277511, ENSG00000277527, ENSG00000277602, ENSG00000277830,
ENSG00000277881, ENSG00000277941, ENSG00000277968, ENSG00000278020, ENSG00000278050, ENSG00000278144, ENSG00000278400, ENSG00000278404, ENSG00000278480, ENSG00000278683, ENSG00000278734, ENSG00000278754, ENSG00000278862, ENSG00000278883, ENSG00000278952, ENSG00000278962, ENSG00000278966, ENSG00000278982, ENSG00000278987, ENSG00000278998, ENSG00000279009, ENSG00000279021, ENSG00000279040, ENSG00000279041, ENSG00000279048,
ENSG00000279119, ENSG00000279140, ENSG00000279152, ENSG00000279164, ENSG00000279179, ENSG00000279212, ENSG00000279227, ENSG00000279229, ENSG00000279255, ENSG00000279259, ENSG00000279299, ENSG00000279306, ENSG00000279329, ENSG00000279368, ENSG00000279407, ENSG00000279413, ENSG00000279430, ENSG00000279443, ENSG00000279446, ENSG00000279500, ENSG00000279504, ENSG00000279584, ENSG00000279591, ENSG00000279602, ENSG00000279609,
ENSG00000279613, ENSG00000279628, ENSG00000279650, ENSG00000279656, ENSG00000279673, ENSG00000279683, ENSG00000279689, ENSG00000279694, ENSG00000279695, ENSG00000279742, ENSG00000279752, ENSG00000279766, ENSG00000279767, ENSG00000279799, ENSG00000279806, ENSG00000279859, ENSG00000279886, ENSG00000279901, ENSG00000279930, ENSG00000279933, ENSG00000279939, ENSG00000279951, ENSG00000279957, ENSG00000280033, ENSG00000280040,
ENSG00000280046, ENSG00000280051, ENSG00000280057, ENSG00000280122, ENSG00000280129, ENSG00000280138, ENSG00000280139, ENSG00000280161, ENSG00000280167, ENSG00000280171, ENSG00000280177, ENSG00000280186, ENSG00000280187, ENSG00000280194, ENSG00000280202, ENSG00000280221, ENSG00000280302, ENSG00000280303, ENSG00000280318, ENSG00000280331, ENSG00000280333, ENSG00000280367, ENSG00000280530, ENSG00000280607, ENSG00000280671,
ENSG00000280717, ENSG00000280852, ENSG00000280987, ENSG00000281010, ENSG00000281311, ENSG00000281760, ENSG00000282024, ENSG00000282278, ENSG00000282358, ENSG00000282682, ENSG00000282718, ENSG00000282836, ENSG00000282840, ENSG00000282933, ENSG00000283143, ENSG00000283156, ENSG00000283162, ENSG00000283189, ENSG00000283224, ENSG00000283411, ENSG00000283445, ENSG00000283518, ENSG00000283549, ENSG00000283563, ENSG00000283580,
ENSG00000283586, ENSG00000283619, ENSG00000283635, ENTPD1-AS1, ENTPD6, ENTPD7, ENTPD8, ENTR1, ENTREP3, EOLA1, EOLA1-DT, EOLA2, EOLA2-DT, EP300, EP300-AS1, EP400, EP400P1, EPAS1, EPB41, EPB41L1, EPB41L2, EPB41L4B, EPB41L5, EPB42, EPC1,
EPC1-AS1, EPCAM, EPCIP-AS1, EPDR1, EPHA2, EPHB1, EPHB2, EPHB4, EPHB6, EPHX1, EPHX2, EPM2A, EPM2A-DT, EPM2AIP1, EPN2-AS1, EPN3, EPOR, EPRS1, EPS15, EPS15-AS1, EPS15L1, EPS8, EPS8L1, EPS8L2, EPX,
ERAP1, ERAP2, ERBB2, ERBB3, ERC1, ERCC1, ERCC2, ERCC3, ERCC4, ERCC6L2, ERCC6L2-AS1, ERF, ERFE, ERG, ERGIC1, ERGIC2, ERGIC3, ERH, ERI1, ERI2, ERI3, ERICH1, ERLIN1, ERLIN2, ERMAP,
ERMP1, ERN2, ERO1B, ERP29, ERP44, ERRFI1, ERV3-1, ERVFRD-1, ERVH48-1, ERVK3-1, ERVW-1, ESPN, ESPNL, ESR2, ESRRA, ESS2, ESYT1, ESYT2, ETF1, ETFA, ETFB, ETFBKMT, ETFDH, ETFRF1, ETHE1,
ETS1, ETS2, ETV2, ETV4, ETV6, EVI2A, EVI5, EVI5L, EVL, EVPLL, EWSR1, EXD2, EXO1, EXO5, EXOC1, EXOC3, EXOC3L1, EXOC4, EXOC5, EXOC6, EXOC6B, EXOC7, EXOC8, EXOSC2, EXOSC3,
EXOSC4, EXOSC5, EXOSC6, EXOSC7, EXOSC8, EXT1, EXTL2, EXTL3, EYA3, EYA4, EZH1, EZH2, EZR, F12, F2R, F2RL3, F7, F8, FA2H, FAABTP, FAAH, FAAP100, FAAP20, FAAP24, FABP3,
FABP5P3, FABP5P5, FADD, FADS1, FADS2, FADS3, FAF1, FAH, FAHD1, FAM107B, FAM110A, FAM111A, FAM117A, FAM120A, FAM120AOS, FAM120B, FAM120C, FAM124A, FAM124B, FAM131A, FAM131B, FAM131B-AS2, FAM133B, FAM133GP, FAM135A,
FAM13A, FAM13B, FAM149A, FAM149B1, FAM151B, FAM151B-DT, FAM156A, FAM161A, FAM162A, FAM163A, FAM167A, FAM167A-AS1, FAM168A, FAM168B, FAM171A2, FAM171B, FAM174A, FAM174A-DT, FAM174C, FAM178B, FAM184A, FAM185A, FAM186A, FAM187A, FAM193A,
FAM193B, FAM199X, FAM204A, FAM20B, FAM215A, FAM217B, FAM219A, FAM219B, FAM21EP, FAM220A, FAM222A, FAM222A-AS1, FAM222B, FAM227A, FAM228B, FAM234A, FAM234B, FAM241A, FAM24B, FAM32A, FAM3A, FAM3C, FAM3D, FAM43B, FAM50A,
FAM53A, FAM53B, FAM76A, FAM76B, FAM78A, FAM86B1, FAM86C1P, FAM86C2P, FAM86DP, FAM86EP, FAM86FP, FAM86GP, FAM86HP, FAM86JP, FAM86KP, FAM89A, FAM89B, FAM8A1, FAM91A1, FAN1, FANCA, FANCB, FANCD2, FANCD2OS, FANCE,
FANCI, FANCL, FAR1, FAR2, FARP1, FARS2, FASN, FASTKD1, FASTKD2, FASTKD3, FASTKD4, FASTKD5, FAT2, FAU, FBF1, FBH1, FBL, FBLN2, FBLN7, FBRS, FBRSL1, FBXL12, FBXL13, FBXL16, FBXL17,
FBXL18, FBXL19, FBXL19-AS1, FBXL2, FBXL20, FBXL3, FBXL5, FBXL6, FBXL8, FBXL9P, FBXO10, FBXO11, FBXO17, FBXO22, FBXO24, FBXO25, FBXO28, FBXO30, FBXO31, FBXO34, FBXO34-AS1, FBXO36, FBXO38, FBXO4, FBXO41,
FBXO43, FBXO45, FBXO46, FBXO48, FBXO5, FBXO6, FBXO7, FBXW11, FBXW2, FBXW5, FBXW7, FBXW8, FCAR, FCER1G, FCF1, FCGRT, FCHO1, FCHSD2, FCMR, FCRL2, FCRLB, FCSK, FDXACB1, FDXR, FECH,
FEM1C, FEN1, FER, FER1L4, FERMT3, FES, FEZ2, FGD3, FGD4, FGD6, FGF14-AS2, FGF14-IT1, FGF5, FGFR1, FGFR1OP2, FGFR2, FGFR4, FGGY, FHAD1, FHL1, FHL1P1, FHL3, FHOD1, FIBCD1, FIBP,
FIG4, FIGNL1, FIGNL2-DT, FILIP1L, FIP1L1, FIRRM, FITM2, FIZ1, FJX1, FKBP10, FKBP14, FKBP15, FKBP1A, FKBP2, FKBP4, FKBP5, FKBP8, FKBPL, FKTN-AS1, FLI1, FLII, FLJ13224, FLNA, FLNC-AS1, FLT3,
FLT3LG, FLVCR2, FLYWCH1, FMC1, FMC1-LUC7L2, FMN2, FMNL1, FMNL3, FMO4, FMR1, FMR1-AS1, FN3KRP, FNBP1, FNBP1L, FNBP4, FNDC1, FNDC11, FNDC3A, FNDC3B, FNIP1, FNIP2, FNTA, FNTB, FO704657.1, FOCAD,
FOCAD-AS1, FOS, FOSB, FOSL1, FOSL2, FOSL2-AS1, FOXA3, FOXD3, FOXD3-AS1, FOXI3, FOXK1, FOXK2, FOXM1, FOXN2, FOXN3, FOXO3, FOXO4, FOXP1, FOXP4, FOXP4-AS1, FOXRED1, FOXRED2, FPGS, FPGT, FPGT-TNNI3K,
FRA10AC1, FRAT1, FRAT2, FREY1, FRG1HP, FRMD1, FRMD4B, FRS3, FSAF1, FSD1L, FSD2, FSIP1, FST, FSTL3, FSTL4, FTCD, FTCDNL1, FTSJ1, FTSJ3, FUBP1, FUCA1, FUCA2, FUNDC1, FUOM, FUT6,
FUT8, FUZ, FXN, FXYD2, FXYD5, FXYD6, FXYD7, FYB1, FYRD1, FYTTD1, FZD1, FZD2, FZD3, FZD5, FZD6, FZD9, FZR1, G3BP1, G3BP2, G6PC3, G6PD, GAB1, GAB2, GAB3, GABARAP,
GABARAPL2, GABBR2, GABPB1, GABRD, GABRG3, GAD1, GADD45B, GAK, GAL, GAL3ST3, GALE, GALK1, GALK2, GALNT1, GALNT11, GALNT14, GALNT18, GALNT2, GALNT4, GALNT6, GALNT7, GALNT8, GALNT9, GALNTL6, GALT,
GANAB, GANC, GAPLINC, GAPVD1, GAR1, GAR1-DT, GAREM2, GARIN5A, GARNL3, GARS1, GART, GAS2, GAS2L3, GAS5, GAS6, GAS7, GATA3, GATA3-AS1, GATA4, GATAD1, GATAD2A, GATAD2B, GATB, GATC, GATD1,
GATD1-DT, GATD3, GBA1, GBA2, GBGT1, GBP4, GCA, GCAT, GCAWKR, GCC1, GCC2, GCC2-AS1, GCDH, GCFC2, GCLM, GCM1, GCN1, GCNT1, GCSAML, GCSIR, GDAP1, GDAP2, GDF15, GDF6, GDF9,
GDI2, GDPD5, GDPGP1, GEMIN2, GEMIN4, GEMIN6, GEMIN7, GEMIN8, GEN1, GET1, GET4, GFAP, GFER, GFI1, GFI1B, GFM1, GFM2, GFOD1, GFOD3P, GFPT1, GFPT2, GFRA3, GFY, GGA1, GGA2,
GGA3, GGACT, GGCX, GGH, GGN, GGNBP2, GGPS1, GGT1, GHDC, GHITM, GHRL, GID4, GID8, GIGYF1, GIGYF2, GIMAP2, GIMAP6, GIMAP8, GIN1, GINM1, GINS1, GINS4, GIPC1, GIPC2, GIPR,
GIT1, GJA3, GJA5, GJB3, GK, GKAP1, GLA, GLB1, GLB1L, GLB1L2, GLE1, GLI1, GLI4, GLIPR1L2, GLIPR2, GLMP, GLO1, GLOD4, GLOD5, GLRX3, GLRX5, GLS, GLT8D1, GLT8D2, GLUD1,
GLUD1P3, GLUL, GLYATL1-AS1, GLYCTK, GLYR1, GM2A, GMCL1, GMEB1, GMFB, GMFG, GMNN, GMPPA, GMPPB, GMPR2, GNA11, GNA12, GNA13, GNA14, GNA15-DT, GNAI1, GNAI2, GNAI3, GNAQ, GNAS, GNAT2,
GNAZ, GNB1, GNB1L, GNB4, GNB5, GNE, GNG10, GNG11, GNG2, GNG5, GNG7, GNL1, GNL2, GNL3, GNPAT, GNPNAT1, GNPTAB, GNPTG, GNRHR2, GNS, GOLGA1, GOLGA3, GOLGA4, GOLGA7, GOLGA7B,
GOLGA7B-DT, GOLGA8A, GOLIM4, GOLM2, GOLPH3L, GON7, GOPC, GORAB-AS1, GORASP1, GORASP2, GOSR2, GOT1L1, GP9, GPALPP1, GPAM, GPANK1, GPAT4, GPATCH2, GPATCH3, GPATCH8, GPBP1L1, GPC1, GPC2, GPCPD1, GPD1L,
GPD2, GPER1, GPHN, GPHRA, GPHRB, GPI, GPLD1, GPN1, GPN2, GPN3, GPNMB, GPR107, GPR108, GPR137, GPR137C, GPR146, GPR155, GPR157, GPR158, GPR162, GPR171, GPR176, GPR176-DT, GPR19, GPR199P,
GPR3, GPR35, GPR65, GPR68, GPR83, GPR84, GPR85, GPRC5B, GPRC5C, GPRIN1, GPRIN2, GPRIN3, GPS1, GPS2, GPSM2, GPSM3, GPX7, GRAMD1A, GRAMD1B, GRAMD4, GRB10, GRB2, GRHL1, GRHPR, GRIK1-AS3,
GRIN2C, GRIN3B, GRIPAP1, GRK1, GRK2, GRK3, GRK3-AS1, GRK4, GRK5, GRM2, GRM8, GRN, GRPEL1, GRSF1, GRWD1, GS1-24F4.2, GSAP, GSDMA, GSDMC, GSDMD, GSDME, GSE1, GSEC, GSK3A, GSK3B,
GSK3B-DT, GSKIP, GSN, GSN-AS1, GSPT1, GSPT2, GSR, GSTA4, GSTCD, GSTK1, GSTM1, GSTM2, GSTM4, GSTM5, GSTO2, GSTZ1, GTF2A2, GTF2B, GTF2E1, GTF2E2, GTF2F2, GTF2H1, GTF2H2C, GTF2H3, GTF2H4,
GTF2H5, GTF2IP12, GTF2IP4, GTF2IRD1, GTF2IRD2B, GTF3A, GTF3C1, GTF3C2, GTF3C2-AS2, GTF3C3, GTF3C4, GTF3C5, GTF3C6, GTPBP3, GTPBP4, GTPBP8, GUCD1, GUCY2D, GUF1, GUK1, GUSB, GUSBP1, GUSBP11, GUSBP2, GUSBP5,
GVINP1, GVQW3, GXYLT1, GXYLT1P7, GYPC, GYS1, GZF1, GZMM, H1-10, H1-4, H1-9P, H2AC10P, H2AC11, H2AC21, H2AC6, H2AX, H2AZ1, H2BC10, H2BC11, H2BC12, H2BC15, H2BC20P, H2BC21, H2BC26, H2BC27P,
H2BC3, H2BC4, H2BC5, H2BC6, H2BC8, H3-3A, H3-3B, H3C1, H3P11, H4C12, H4C13, H4C16, H4C2, H4C3, H4C4, H4C5, H4C6, H4C8, H6PD, HAAO, HABP4, HACD1, HACD3, HACD4, HACL1,
HACL2, HADHA, HADHB, HAGH, HARS1, HARS2, HASPIN, HAT1, HAUS4, HAUS8, HAVCR2, HAX1, HBB, HBD, HBEGF, HBP1, HBS1L, HCCS, HCCS-DT, HCFC1, HCFC1R1, HCFC2, HCG18, HCG20, HCG25,
HCG27, HCG9, HCK, HCLS1, HCN2, HDAC1, HDAC10, HDAC11, HDAC11-AS1, HDAC2, HDAC3, HDAC4, HDAC4-AS1, HDAC5, HDAC6, HDAC7, HDC, HDDC2, HDGF, HDGFL2, HDGFL3, HDHD2, HDHD3, HDHD5, HDHD5-AS1,
HDLBP, HEATR1, HEATR3, HEATR5A, HEATR5A-DT, HEATR5B, HEBP1, HECA, HECTD1, HECTD4, HECW2, HECW2-AS1, HEIH, HELB, HELLS, HELZ, HEMGN, HEMK1, HEMK2, HENMT1, HERC1, HERC3, HERC4, HERC5, HERC6,
HERPUD1, HERPUD2, HERPUD2-AS1, HES4, HES6, HESX1, HEXD, HEXIM1, HEXIM2, HGD, HGH1, HGS, HHEX, HHIP, HHIPL2, HIBADH, HIC1, HID1, HIF1A, HIF1A-AS3, HIF1AN, HIGD2A, HIGD2B, HIKESHI, HINT1,
HIP1, HIPK1, HIPK1-AS1, HIPK2, HIRA, HIST1H3C, HIVEP1, HJURP, HJV, HK1, HK2, HK2-DT, HLA-DMA, HLF, HLTF, HLX, HLX-AS1, HM13, HMBOX1, HMBS, HMG20A, HMG20B, HMGA1, HMGB1P31, HMGB2,
HMGB3P22, HMGCL, HMGCR, HMGCS1, HMGN1, HMGN2, HMGN4, HMGXB4, HMMR, HMOX1, HMOX2, HNF4A-AS1, HNMT, HNRNPA0, HNRNPA1, HNRNPA1P49, HNRNPA2B1, HNRNPA3, HNRNPAB, HNRNPC, HNRNPD, HNRNPDL, HNRNPF, HNRNPH1, HNRNPH2,
HNRNPL, HNRNPM, HNRNPR, HNRNPU, HNRNPUL1, HNRNPUL2, HNRNPUL2-BSCL2, HOMER1, HOMER3, HOMEZ, HOOK2, HOOK3, HOXA10-AS, HOXA11-AS, HOXA5, HOXA7, HOXA9, HOXB-AS1, HOXB-AS3, HOXB2, HOXB5, HOXB6, HOXC10, HOXD12, HP1BP3,
HPCA, HPCAL1, HPDL, HPGD, HPS1, HPS3, HPS4, HPS5, HPS6, HPSE, HPX, HR, HRC, HRH2, HROB, HS1BP3, HS2ST1, HSBP1, HSCB, HSD11B1L, HSD11B2, HSD17B11, HSD17B2, HSD17B4, HSD17B6,
HSDL1, HSF1, HSF2BP, HSF4, HSH2D, HSP90AA1, HSP90B1, HSPA12A, HSPA14, HSPA1A, HSPA1B, HSPA1L, HSPA2, HSPA4L, HSPA5-DT, HSPA6, HSPA9, HSPB1, HSPB6, HSPB9, HSPBAP1, HSPBP1, HSPD1, HSPE1, HSPE1-MOB4
